cardiovascular system (part 1 of 2)
Mus musculus, Alliance of Genome Resources curated wild-type expression

Identifier: EMAPA:16104
Parent terms: is a organ system
Child terms with annotated genes: heart (6149); lymphatic system (322); cardiovascular system endothelium (188); vascular system (2424); cardiovascular system mesenchyme (48); heart and pericardium (6174)
Aspect: anatomical structure
Further genes annotated only to more specific terms: 5483

Genes expressed here (1152):
- Aadac (arylacetamide deacetylase): (TS22, RNA in situ) PMID:14681479
- Aass: (TS22, RNA in situ) PMID:14681479
- Abcb10 (ATP-binding cassette, sub-family B member 10): (TS21, RNA in situ) PMID:10835348
- Abcc5: (TS22, RNA in situ) PMID:14681479
- Abcc9: (TS22, RNA in situ) PMID:14681479
- Abcd3 (ATP-binding cassette, sub-family D member 3): (TS22, RNA in situ) PMID:14681479
- Abcf2: (TS22, RNA in situ) PMID:14681479
- Abcg1: (TS22, RNA in situ) PMID:14681479
- Abl1: (TS22, RNA in situ) PMID:14681479
- Abracl (ABRA C-terminal like): (TS22, RNA in situ) PMID:14681479
- Acaa2: (TS22, RNA in situ) PMID:14681479
- Acad8: (TS22, RNA in situ) PMID:14681479
- Acad9: (TS22, RNA in situ) PMID:14681479
- Acadl: (TS22, RNA in situ) PMID:14681479
- Acadm: (TS22, RNA in situ) PMID:14681479
- Acadsb: (TS22, RNA in situ) PMID:14681479
- Acadvl: (TS22, RNA in situ) PMID:14681479
- Acat2: (TS22, RNA in situ) PMID:14681479
- Ache: (TS22, RNA in situ) PMID:14681479
- Acly: (TS22, RNA in situ) PMID:14681479
- Aco2: (TS22, RNA in situ) PMID:14681479
- Acot2: (TS22, RNA in situ) PMID:14681479
- Acot7: (TS22, RNA in situ) PMID:14681479
- Acsl1: (TS22, RNA in situ) PMID:14681479
- Acsl3: (TS22, RNA in situ) PMID:14681479
- Acta2: (TS18, immunohistochemistry) PMID:12466202; (TS20, immunohistochemistry) PMID:15882861
- Actc1 (actin, alpha, cardiac muscle 1): (TS22, RNA in situ) PMID:14681479
- Actn2: (TS22, RNA in situ) PMID:14681479
- Actr10: (TS22, RNA in situ) PMID:14681479
- Adamts1: (TS14, RNA in situ) PMID:12049787; (TS22, RNA in situ) PMID:14681479
- Adamts5: (TS22, RNA in situ) PMID:14681479
- Adar: (TS22, RNA in situ) PMID:14681479
- Adarb2 (adenosine deaminase, RNA-specific, B2): (TS22, RNA in situ) PMID:14681479
- Adat1: (TS22, RNA in situ) PMID:14681479
- Adcy1: (TS22, RNA in situ) PMID:14681479
- Adcy2: (TS22, RNA in situ) PMID:14681479
- Adcy3: (TS22, RNA in situ) PMID:14681479
- Adcy4: (TS22, RNA in situ) PMID:14681479
- Adcy5: (TS22, RNA in situ) PMID:14681479
- Adcy6: (TS22, RNA in situ) PMID:14681479
- Adcy8: (TS22, RNA in situ) PMID:14681479
- Adcy9: (TS22, RNA in situ) PMID:14681479
- Adgra2: (TS19, knock-in reporter) PMID:21282641
- Adh5: (TS22, RNA in situ) PMID:14681479
- Adk: (TS22, RNA in situ) PMID:14681479
- Adm: (TS15, knock-in reporter) PMID:11149956
- Aebp1: (TS22, RNA in situ) PMID:14681479
- Aff3: (TS22, RNA in situ) PMID:14681479
- Aff4: (TS22, RNA in situ) PMID:14681479
- Agl: (TS22, RNA in situ) PMID:14681479
- Ahcy: (TS22, RNA in situ) PMID:14681479
- Aire: (TS22, RNA in situ) PMID:14681479
- Ak1: (TS22, RNA in situ) PMID:14681479
- Ak2: (TS22, RNA in situ) PMID:14681479
- Ak3: (TS22, RNA in situ) PMID:14681479
- Ak4: (TS22, RNA in situ) PMID:14681479
- Akap8: (TS22, RNA in situ) PMID:14681479
- Akr1a1: (TS22, RNA in situ) PMID:14681479
- Akr1b1: (TS22, RNA in situ) PMID:14681479
- Akr1d1: (TS22, RNA in situ) PMID:14681479
- Alas2: (TS22, RNA in situ) PMID:14681479
- Aldh18a1: (TS22, RNA in situ) PMID:14681479
- Aldh1a2: (TS22, RNA in situ) PMID:14681479
- Aldh4a1: (TS22, RNA in situ) PMID:14681479
- Aldh7a1 (aldehyde dehydrogenase family 7, member A1): (TS22, RNA in situ) PMID:14681479
- Aldoa: (TS22, RNA in situ) PMID:14681479; (TS22, RNA in situ) PMID:17626619
- Aldoc: (TS22, RNA in situ) PMID:14681479
- Alg2: (TS22, RNA in situ) PMID:14681479
- Alx3: (TS22, RNA in situ) PMID:14681479
- Angpt1: (TS20, RNA in situ) PMID:9204896
- Angpt2 (angiopoietin 2): (TS20, RNA in situ) PMID:9204896
- Ano1: (TS22, RNA in situ) PMID:14681479
- Anp32a (acidic nuclear phosphoprotein 32 family member A): (TS22, RNA in situ) PMID:14681479
- Anxa11: (TS22, RNA in situ) PMID:14681479
- Anxa5 (annexin A5): (TS19, knock-in reporter) PMID:11731255; (TS21, knock-in reporter) PMID:11731255; 1 more
- Ap2b1: (TS22, RNA in situ) PMID:14681479
- Ap2m1: (TS22, RNA in situ) PMID:14681479
- Apba2: (TS22, RNA in situ) PMID:14681479
- Apbb1: (TS22, RNA in situ) PMID:14681479
- Apcdd1: (TS21, RNA in situ) PMID:15465500
- Apobec3: (TS22, RNA in situ) PMID:14681479
- Apoe: (TS22, RNA in situ) PMID:14681479
- App: (TS22, RNA in situ) PMID:14681479
- Arf3: (TS22, RNA in situ) PMID:14681479
- Arg2: (TS22, RNA in situ) PMID:14681479
- Arhgap11a: (TS22, RNA in situ) PMID:14681479
- Arhgap5 (Rho GTPase activating protein 5): (TS22, RNA in situ) PMID:14681479
- Arid1b: (TS22, RNA in situ) PMID:14681479
- Arid5a (AT-rich interaction domain 5A): (TS22, RNA in situ) PMID:14681479
- Art1: (TS22, RNA in situ) PMID:14681479
- Art4: (TS22, RNA in situ) PMID:14681479
- Art5 (ADP-ribosyltransferase 5): (TS22, RNA in situ) PMID:14681479
- Arvcf: (TS17, RT-PCR) PMID:14614146
- Asb4: (TS22, RNA in situ) PMID:14681479
- Ascl2: (TS22, RNA in situ) PMID:14681479
- Ass1: (TS22, RNA in situ) PMID:14681479
- Atf6b: (TS22, RNA in situ) PMID:14681479
- Atp1a1: (TS22, RNA in situ) PMID:14681479
- Atp1a2: (TS22, RNA in situ) PMID:14681479
- Atp1b1: (TS22, RNA in situ) PMID:14681479
- Atp1b3: (TS22, RNA in situ) PMID:14681479
- Atp5f1a: (TS22, RNA in situ) PMID:14681479
- Atp5f1b (ATP synthase F1 subunit beta): (TS22, RNA in situ) PMID:14681479
- Atp5f1c (ATP synthase F1 subunit gamma): (TS22, RNA in situ) PMID:14681479
- Atp5f1d: (TS22, RNA in situ) PMID:14681479
- Atp5mc2: (TS22, RNA in situ) PMID:14681479
- Atp5mc3: (TS22, RNA in situ) PMID:14681479
- Atp5mg: (TS22, RNA in situ) PMID:14681479
- Atp5pb: (TS22, RNA in situ) PMID:14681479
- Atp5pd: (TS22, RNA in situ) PMID:14681479
- Atp5pf: (TS22, RNA in situ) PMID:14681479
- Atp6v0a1: (TS22, RNA in situ) PMID:14681479
- Atp6v0e: (TS22, RNA in situ) PMID:14681479
- Atp6v1a: (TS22, RNA in situ) PMID:14681479
- Atxn7 (ataxin 7): (TS23, RNA in situ) PMID:21267068
- Auts2: (TS22, RNA in situ) PMID:14681479
- Avp: (TS22, RNA in situ) PMID:14681479
- Axl: (TS23, RNA in situ) PMID:21267068
- B4galt5: (TS22, RNA in situ) PMID:14681479
- Bace2: (TS25, RNA in situ) PMID:11032903; (TS21, RNA in situ) PMID:11032903; 1 more
- Bach1: (TS22, RNA in situ) PMID:14681479
- Bambi: (TS22, RNA in situ) PMID:14681479
- Bcat2: (TS22, RNA in situ) PMID:14681479
- Bckdha: (TS22, RNA in situ) PMID:14681479
- Bckdhb: (TS22, RNA in situ) PMID:14681479
- Bco1 (beta-carotene oxygenase 1): (TS22, RNA in situ) PMID:14681479
- Bcr: (TS17, RT-PCR) PMID:14614146
- Bdnf: (TS22, RNA in situ) PMID:14681479
- Bhlhe22: (TS22, RNA in situ) PMID:14681479
- Bicral: (TS22, RNA in situ) PMID:14681479
- Birc5: (TS22, RNA in situ) PMID:14681479
- Bmi1: (TS22, RNA in situ) PMID:14681479
- Bmp4: (TS22, RNA in situ) PMID:14681479
- Bmpr1a: (TS22, RNA in situ) PMID:14681479
- Brwd1: (TS22, RNA in situ) PMID:14681479
- Btf3l4: (TS22, RNA in situ) PMID:14681479
- Btg3: (TS22, RNA in situ) PMID:14681479
- Bub1: (TS22, RNA in situ) PMID:14681479
- Bub1b: (TS22, RNA in situ) PMID:14681479
- Ca10: (TS22, RNA in situ) PMID:14681479
- Ca12: (TS22, RNA in situ) PMID:14681479
- Ca15: (TS22, RNA in situ) PMID:14681479
- Ca2: (TS22, RNA in situ) PMID:14681479
- Ca3: (TS22, RNA in situ) PMID:14681479
- Ca8 (carbonic anhydrase 8): (TS22, RNA in situ) PMID:14681479
- Calcb (calcitonin-related polypeptide, beta): (TS22, RNA in situ) PMID:14681479
- Calm1: (TS22, RNA in situ) PMID:14681479
- Calm2 (calmodulin 2): (TS22, RNA in situ) PMID:14681479
- Calm3: (TS22, RNA in situ) PMID:14681479
- Camk2g (calcium/calmodulin-dependent protein kinase II gamma): (TS22, RNA in situ) PMID:14681479
- Cars1: (TS22, RNA in situ) PMID:14681479
- Cat: (TS22, RNA in situ) PMID:14681479
- Cbfb: (TS22, RNA in situ) PMID:14681479
- Cbr1: (TS22, RNA in situ) PMID:14681479
- Cbs: (TS20, RNA in situ) PMID:12588964; (TS21, RNA in situ) PMID:12588964
- Cbx1: (TS22, RNA in situ) PMID:14681479
- Cbx5: (TS22, RNA in situ) PMID:14681479
- Ccn1: (TS22, RNA in situ) PMID:14681479
- Ccn3: (TS22, RNA in situ) PMID:14681479
- Ccnd2: (TS22, RNA in situ) PMID:14681479
- Ccnd3: (TS12, RNA in situ) PMID:9603423
- Ccnl2: (TS22, RNA in situ) PMID:14681479
- Cd38: (TS22, RNA in situ) PMID:14681479
- Cd44: (TS18, immunohistochemistry) PMID:10631184
- Cd81: (TS22, RNA in situ) PMID:14681479
- Cda (cytidine deaminase): (TS22, RNA in situ) PMID:14681479
- Cdc14a: (TS22, RNA in situ) PMID:14681479
- Cdc45: (TS17, RT-PCR) PMID:14614146
- Cdca7: (TS22, RNA in situ) PMID:14681479
- Cdh1: (TS22, RNA in situ) PMID:14681479
- Cdh10: (TS22, RNA in situ) PMID:14681479
- Cdh11 (cadherin 11): (TS22, RNA in situ) PMID:14681479
- Cdh13: (TS22, RNA in situ) PMID:14681479
- Cdh2: (TS22, RNA in situ) PMID:14681479
- Cdh20: (TS22, RNA in situ) PMID:14681479
- Cdh3: (TS22, RNA in situ) PMID:14681479
- Cdh4: (TS22, RNA in situ) PMID:14681479
- Cdh5: (TS22, RNA in situ) PMID:14681479; (TS13, immunohistochemistry) PMID:9655490
- Cdh6: (TS22, RNA in situ) PMID:14681479
- Cdh8: (TS22, RNA in situ) PMID:14681479
- Cdk1: (TS22, RNA in situ) PMID:14681479
- Cdk14: (TS22, RNA in situ) PMID:14681479
- Cdk4: (TS22, RNA in situ) PMID:14681479
- Cdk5: (TS22, RNA in situ) PMID:14681479
- Cdkn1a: (TS22, RNA in situ) PMID:14681479
- Cdkn1c: (TS22, RNA in situ) PMID:14681479
- Cdo1: (TS22, RNA in situ) PMID:14681479
- Cerk: (TS22, RNA in situ) PMID:14681479
- Ces2g: (TS22, RNA in situ) PMID:14681479
- Chaf1b: (TS22, RNA in situ) PMID:14681479
- Chat: (TS22, RNA in situ) PMID:14681479
- Chd2: (TS22, RNA in situ) PMID:14681479
- Chdh: (TS22, RNA in situ) PMID:14681479
- Chkb: (TS22, RNA in situ) PMID:14681479
- Chrm3: (TS22, RNA in situ) PMID:14681479
- Chrnb2: (TS22, RNA in situ) PMID:14681479
- Chst11: (TS22, RNA in situ) PMID:14681479
- Chst15: (TS22, RNA in situ) PMID:14681479
- Chst2 (carbohydrate sulfotransferase 2): (TS22, RNA in situ) PMID:14681479
- Chsy1: (TS22, RNA in situ) PMID:14681479
- Cited2: (TS22, RNA in situ) PMID:14681479
- Ckm (creatine kinase, muscle): (TS22, RNA in situ) PMID:14681479
- Cldn5: (TS17, RT-PCR) PMID:14614146
- Clu: (TS22, RNA in situ) PMID:14681479
- Clybl: (TS22, RNA in situ) PMID:14681479
- Cmas: (TS22, RNA in situ) PMID:14681479
- Cmpk1 (cytidine/uridine monophosphate kinase 1): (TS22, RNA in situ) PMID:14681479
- Cnih1: (TS22, RNA in situ) PMID:14681479
- Cnn3: (TS23, RNA in situ) PMID:21267068
- Cnot1: (TS22, RNA in situ) PMID:14681479
- Cnot6: (TS22, RNA in situ) PMID:14681479
- Col18a1: (TS22, RNA in situ) PMID:14681479
- Col1a2: (TS23, RNA in situ) PMID:21267068
- Col26a1: (TS23, RNA in situ) PMID:21267068
- Col3a1: (TS23, RNA in situ) PMID:21267068
- Col4a1: (TS22, RNA in situ) PMID:14681479
- Col6a1: (TS22, RNA in situ) PMID:14681479
- Comt: (TS17, RT-PCR) PMID:14614146; (TS22, RNA in situ) PMID:14681479
- Copg1: (TS22, RNA in situ) PMID:14681479
- Cops2: (TS22, RNA in situ) PMID:14681479
- Cops8: (TS15, immunohistochemistry) PMID:14636993
- Cox4i1: (TS22, RNA in situ) PMID:14681479
- Cox4i2: (TS22, RNA in situ) PMID:14681479
- Cox5a: (TS22, RNA in situ) PMID:14681479
- Cox5b: (TS22, RNA in situ) PMID:14681479
- Cox5b-ps: (TS22, RNA in situ) PMID:14681479
- Cox6a1: (TS22, RNA in situ) PMID:14681479
- Cox6a2 (cytochrome c oxidase subunit 6A2): (TS22, RNA in situ) PMID:14681479
- Cox6b1: (TS22, RNA in situ) PMID:14681479
- Cox6c: (TS22, RNA in situ) PMID:14681479
- Cox7a2: (TS22, RNA in situ) PMID:14681479
- Cox7b: (TS22, RNA in situ) PMID:14681479
- Cox7c: (TS22, RNA in situ) PMID:14681479
- Coxfa4: (TS22, RNA in situ) PMID:14681479
- Coxfa4l2: (TS22, RNA in situ) PMID:14681479
- Cpd: (TS22, RNA in situ) PMID:14681479
- Cpe: (TS22, RNA in situ) PMID:14681479
- Cpt1a: (TS22, RNA in situ) PMID:14681479
- Cpt1b (carnitine palmitoyltransferase 1b, muscle): (TS22, RNA in situ) PMID:14681479
- Cpt1c: (TS22, RNA in situ) PMID:14681479
- Cpt2: (TS22, RNA in situ) PMID:14681479
- Cpxm1: (TS22, RNA in situ) PMID:14681479
- Cpz: (TS22, RNA in situ) PMID:14681479
- Crabp1: (TS22, RNA in situ) PMID:14681479; (TS20, RNA in situ) PMID:1966045
- Crat: (TS22, RNA in situ) PMID:14681479
- Crb1: (TS22, RNA in situ) PMID:14681479
- Crkl: (TS17, RT-PCR) PMID:14614146
- Crtc2: (TS22, RNA in situ) PMID:14681479
- Cryzl1: (TS22, RNA in situ) PMID:14681479
- Cs: (TS22, RNA in situ) PMID:14681479
- Csl: (TS22, RNA in situ) PMID:14681479
- Csrp1: (TS22, RNA in situ) PMID:14681479
- Cstb: (TS22, RNA in situ) PMID:14681479
- Ctdsp2: (TS23, RNA in situ) PMID:21267068
- Cth: (TS22, RNA in situ) PMID:14681479
- Ctnna1: (TS22, RNA in situ) PMID:14681479
- Ctnna2 (catenin alpha 2): (TS22, RNA in situ) PMID:14681479
- Ctnnb1: (TS22, RNA in situ) PMID:14681479
- Ctps1: (TS22, RNA in situ) PMID:14681479
- Ctsa (cathepsin A): (TS22, RNA in situ) PMID:14681479
- Cux1: (TS22, RNA in situ) PMID:14681479
- Cxcl12: (TS22, RNA in situ) PMID:14681479
- Cxcr4: (TS22, RNA in situ) PMID:10479460; (TS19, RNA in situ) PMID:10479460; 1 more
- Cyc1: (TS22, RNA in situ) PMID:14681479
- Cyp26a1: (TS22, RNA in situ) PMID:14681479
- Cyp26b1: (TS22, RNA in situ) PMID:14681479
- Cyp39a1: (TS22, RNA in situ) PMID:14681479
- Cyp3a11: (TS22, RNA in situ) PMID:14681479
- Cyp4f13: (TS22, RNA in situ) PMID:14681479
- D16Ertd472e: (TS22, RNA in situ) PMID:14681479
- Dars1: (TS22, RNA in situ) PMID:14681479
- Dazap1: (TS22, RNA in situ) PMID:14681479
- Dbt: (TS22, RNA in situ) PMID:14681479
- Dclk2: (TS22, RNA in situ) PMID:14681479
- Dcn: (TS22, RNA in situ) PMID:14681479
- Dct: (TS22, RNA in situ) PMID:14681479
- Ddah2: (TS22, RNA in situ) PMID:14681479
- Ddc: (TS22, RNA in situ) PMID:14681479
- Ddo: (TS22, RNA in situ) PMID:14681479
- Ddost (dolichyl-di-phosphooligosaccharide-protein glycotransferase): (TS22, RNA in situ) PMID:14681479
- Ddx3x: (TS22, RNA in situ) PMID:14681479
- Ddx5: (TS22, RNA in situ) PMID:14681479
- Degs1: (TS22, RNA in situ) PMID:14681479
- Des: (TS17, RNA in situ) PMID:15053987; (TS19, RNA in situ) PMID:15053987; 1 more
- Dgcr2: (TS17, RT-PCR) PMID:14614146
- Dgcr6: (TS17, RT-PCR) PMID:14614146
- Dgcr8: (TS17, RT-PCR) PMID:14614146
- Dgkg: (TS22, RNA in situ) PMID:14681479
- Dhfr: (TS22, RNA in situ) PMID:14681479
- Dhrs3: (TS22, RNA in situ) PMID:14681479
- Dip2a: (TS22, RNA in situ) PMID:14681479
- Dkk2: (TS22, RNA in situ) PMID:14681479
- Dkk3: (TS22, RNA in situ) PMID:14681479
- Dkk4: (TS22, RNA in situ) PMID:14681479
- Dlat: (TS22, RNA in situ) PMID:14681479
- Dld: (TS22, RNA in situ) PMID:14681479
- Dlk1 (delta like non-canonical Notch ligand 1): (TS22, RNA in situ) PMID:14681479
- Dll1 (delta like canonical Notch ligand 1): (TS22, RNA in situ) PMID:14681479
- Dlst: (TS22, RNA in situ) PMID:14681479
- Dlx1: (TS22, RNA in situ) PMID:14681479
- Dlx2: (TS22, RNA in situ) PMID:14681479
- Dlx3: (TS22, RNA in situ) PMID:14681479
- Dlx5: (TS22, RNA in situ) PMID:14681479
- Dnajb9: (TS22, RNA in situ) PMID:14681479
- Dnmt3l: (TS22, RNA in situ) PMID:14681479
- Dpf2 (double PHD fingers 2): (TS22, RNA in situ) PMID:14681479
- Dpysl3: (TS22, RNA in situ) PMID:14681479
- Dpysl4: (TS22, RNA in situ) PMID:14681479
- Drd1: (TS22, RNA in situ) PMID:14681479
- Drd2: (TS22, RNA in situ) PMID:14681479
- Dusp1: (TS22, RNA in situ) PMID:14681479
- Dusp10: (TS22, RNA in situ) PMID:14681479
- Dusp14: (TS22, RNA in situ) PMID:14681479
- Dusp16 (dual specificity phosphatase 16): (TS22, RNA in situ) PMID:14681479
- Dusp9: (TS22, RNA in situ) PMID:14681479
- Dzip1: (TS23, RNA in situ) PMID:21267068
- E2f3: (TS22, RNA in situ) PMID:14681479
- E2f4: (TS22, RNA in situ) PMID:14681479
- E2f6: (TS17, RT-PCR) PMID:14614146
- Echdc2: (TS22, RNA in situ) PMID:14681479
- Eci2: (TS22, RNA in situ) PMID:14681479
- Efna1: (TS15, RNA in situ) PMID:9831653; (TS17, RNA in situ) PMID:9831653; 2 more
- Efna2: (TS22, RNA in situ) PMID:14681479
- Efna3: (TS22, RNA in situ) PMID:14681479
- Efna5: (TS22, RNA in situ) PMID:14681479
- Efnb1: (TS22, RNA in situ) PMID:14681479
- Efnb3: (TS22, RNA in situ) PMID:14681479
- Egfl7: (TS21, RNA in situ) PMID:15162510
- Ehmt2: (TS22, RNA in situ) PMID:14681479
- Elf4: (TS22, RNA in situ) PMID:14681479
- Elk1: (TS22, RNA in situ) PMID:14681479
- Elk3 (ETS transcription factor ELK3): (TS22, RNA in situ) PMID:14681479
- Elovl5 (ELOVL fatty acid elongase 5): (TS22, RNA in situ) PMID:14681479
- Emcn (endomucin): (TS17, immunohistochemistry) PMID:15689381
- Enc1: (TS22, RNA in situ) PMID:14681479
- Eng: (TS17, knock-in reporter) PMID:10562296; (TS15, knock-in reporter) PMID:10562296; 1 more
- Eno1: (TS22, RNA in situ) PMID:14681479
- Eno2: (TS22, RNA in situ) PMID:14681479
- Eno3: (TS22, RNA in situ) PMID:14681479
- Enpp2: (TS22, RNA in situ) PMID:14681479
- Entpd1: (TS22, RNA in situ) PMID:14681479
- Entpd4: (TS22, RNA in situ) PMID:14681479
- Epas1 (endothelial PAS domain protein 1): (TS19, RNA in situ) PMID:9178256; (TS15, RNA in situ) PMID:9545558; 1 more
- Epha4: (TS22, RNA in situ) PMID:14681479
- Epha7 (Eph receptor A7): (TS22, RNA in situ) PMID:14681479
- Ephb4: (TS17, knock-in reporter) PMID:10518221
- Ephb6: (TS22, RNA in situ) PMID:14681479
- Ephx2: (TS22, RNA in situ) PMID:14681479
- Erg: (TS17, RNA in situ) PMID:10704859; (TS19, RNA in situ) PMID:21245161; 6 more
- Erh: (TS22, RNA in situ) PMID:14681479
- Esco2: (TS22, RNA in situ) PMID:14681479
- Ess2: (TS17, RT-PCR) PMID:14614146
- Etfa: (TS22, RNA in situ) PMID:14681479
- Etfdh: (TS22, RNA in situ) PMID:14681479
- Ets1: (TS22, RNA in situ) PMID:14681479
- Etv6: (TS22, RNA in situ) PMID:14681479
- Eva1c (eva-1 homolog C): (TS22, RNA in situ) PMID:14681479
- Ext1: (TS22, RNA in situ) PMID:14681479
- Ext2: (TS22, RNA in situ) PMID:14681479
- Extl3: (TS22, RNA in situ) PMID:14681479
- Eya1: (TS17, RNA in situ) PMID:9817915; (TS25, RNA in situ) PMID:9817915; 1 more
- Ezr: (TS22, RNA in situ) PMID:14681479
- Fabp3: (TS22, RNA in situ) PMID:14681479
- Farsa: (TS22, RNA in situ) PMID:14681479
- Fdps: (TS22, RNA in situ) PMID:14681479
- Fech: (TS22, RNA in situ) PMID:14681479
- Fgf1 (fibroblast growth factor 1): (TS22, RNA in situ) PMID:14681479
- Fgf10: (TS22, RNA in situ) PMID:14681479
- Fgf11: (TS22, RNA in situ) PMID:14681479
- Fgf12: (TS22, RNA in situ) PMID:14681479
- Fgf14: (TS22, RNA in situ) PMID:14681479
- Fgf18: (TS22, RNA in situ) PMID:14681479
- Fgf2: (TS22, RNA in situ) PMID:14681479
- Fgf5: (TS22, RNA in situ) PMID:14681479
- Fgf8: (TS12, RNA in situ) PMID:7768185
- Fgf9: (TS22, RNA in situ) PMID:14681479
- Fgfr1: (TS22, RNA in situ) PMID:14681479
- Fgfr2: (TS22, RNA in situ) PMID:14681479
- Fgfr3: (TS22, RNA in situ) PMID:14681479
- Fgfr4 (fibroblast growth factor receptor 4): (TS22, RNA in situ) PMID:14681479
- Fh1: (TS22, RNA in situ) PMID:14681479
- Fhl1: (TS22, RNA in situ) PMID:14681479
- Fkbp3: (TS22, RNA in situ) PMID:14681479
- Fli1: (TS17, RNA in situ) PMID:10704859
- Flot1: (TS22, RNA in situ) PMID:14681479
- Flt1: (TS11, knock-in reporter) PMID:7596436
- Fmo2: (TS22, RNA in situ) PMID:14681479
- Fn1: (TS20, immunohistochemistry) PMID:12050137
- Foxc1: (TS17, RNA in situ) PMID:10479458
- Foxc2 (forkhead box C2): (TS17, RNA in situ) PMID:10479458
- Foxe3: (TS22, RNA in situ) PMID:14681479
- Foxj2: (TS22, RNA in situ) PMID:14681479
- Foxl1: (TS22, RNA in situ) PMID:14681479
- Foxm1: (TS22, RNA in situ) PMID:14681479
- Foxo1: (TS19, knock-in reporter) PMID:21397048; (TS17, knock-in reporter) PMID:21397048; 1 more
- Frzb: (TS22, RNA in situ) PMID:14681479
- Fstl1: (TS23, RNA in situ) PMID:21267068
- Fth1: (TS22, RNA in situ) PMID:14681479
- Fubp3: (TS22, RNA in situ) PMID:14681479
- Fuca1: (TS22, RNA in situ) PMID:14681479
- Fyn: (TS22, RNA in situ) PMID:14681479
- Fzd1: (TS22, RNA in situ) PMID:14681479
- Fzd10: (TS22, RNA in situ) PMID:14681479
- Fzd2: (TS22, RNA in situ) PMID:14681479
- Fzd4: (TS22, RNA in situ) PMID:14681479
- Fzd6: (TS22, RNA in situ) PMID:14681479
- Fzd7: (TS22, RNA in situ) PMID:14681479
- G3bp1: (TS22, RNA in situ) PMID:14681479
- Gabpa: (TS22, RNA in situ) PMID:14681479
- Gabrb1 (gamma-aminobutyric acid type A receptor subunit beta 1): (TS22, RNA in situ) PMID:14681479
- Gabrb2: (TS22, RNA in situ) PMID:14681479
- Gabre: (TS22, RNA in situ) PMID:14681479
- Gad2 (glutamic acid decarboxylase 2): (TS22, RNA in situ) PMID:14681479
- Gadd45g (growth arrest and DNA-damage-inducible 45 gamma): (TS22, RNA in situ) PMID:14681479
- Galk1: (TS22, RNA in situ) PMID:14681479
- Galk2: (TS22, RNA in situ) PMID:14681479
- Galnt1: (TS22, RNA in situ) PMID:14681479
- Galnt17: (TS22, RNA in situ) PMID:14681479
- Galnt18: (TS22, RNA in situ) PMID:14681479
- Galnt3: (TS22, RNA in situ) PMID:14681479
- Ganab: (TS22, RNA in situ) PMID:14681479
- Gapdh: (TS22, RNA in situ) PMID:14681479
- Gars1: (TS22, RNA in situ) PMID:14681479
- Gas1: (TS22, RNA in situ) PMID:14681479
- Gas5: (TS22, RNA in situ) PMID:14681479
- Gata1: (TS22, RNA in situ) PMID:14681479
- Gata2: (TS22, RNA in situ) PMID:14681479
- Gata3: (TS22, RNA in situ) PMID:14681479
- Gbp2: (TS22, RNA in situ) PMID:14681479
- Gcat (glycine C-acetyltransferase (2-amino-3-ketobutyrate-coenzyme A ligase)): (TS22, RNA in situ) PMID:14681479
- Gch1: (TS22, RNA in situ) PMID:14681479
- Gcnt1: (TS22, RNA in situ) PMID:14681479
- Gdi2: (TS22, RNA in situ) PMID:14681479
- Gfap: (TS22, RNA in situ) PMID:14681479
- Ghitm: (TS22, RNA in situ) PMID:14681479
- Gins1: (TS22, RNA in situ) PMID:14681479
- Gja1: (TS22, RNA in situ) PMID:14681479
- Glb1 (galactosidase, beta 1): (TS22, RNA in situ) PMID:14681479
- Glmn: (TS22, RNA in situ) PMID:15053987; (TS20, RNA in situ) PMID:15053987; 2 more
- Gls: (TS22, RNA in situ) PMID:14681479
- Glud1: (TS22, RNA in situ) PMID:14681479
- Gm20186: (TS22, RNA in situ) PMID:14681479
- Gmppb: (TS22, RNA in situ) PMID:14681479
- Gmps: (TS22, RNA in situ) PMID:14681479
- Gnai2: (TS22, RNA in situ) PMID:14681479
- Gnao1: (TS22, RNA in situ) PMID:14681479
- Gnb1l: (TS17, RT-PCR) PMID:14614146
- Gnpnat1: (TS22, RNA in situ) PMID:14681479
- Golga4: (TS22, RNA in situ) PMID:14681479
- Got1: (TS22, RNA in situ) PMID:14681479
- Got2: (TS22, RNA in situ) PMID:14681479
- Gpam: (TS22, RNA in situ) PMID:14681479
- Gpc3: (TS23, RNA in situ) PMID:21267068
- Gpd2 (glycerol phosphate dehydrogenase 2, mitochondrial): (TS22, RNA in situ) PMID:14681479
- Gpi1: (TS22, RNA in situ) PMID:14681479
- Gpr101: (TS22, RNA in situ) PMID:14681479
- Gpr88: (TS22, RNA in situ) PMID:14681479
- Gpx1: (TS22, RNA in situ) PMID:14681479
- Gpx3: (TS22, RNA in situ) PMID:14681479
- Gpx6: (TS22, RNA in situ) PMID:14681479
- Gpx7: (TS22, RNA in situ) PMID:14681479
- Gpx8: (TS22, RNA in situ) PMID:14681479; (TS23, RNA in situ) PMID:21267068
- Grb10: (TS23, RNA in situ) PMID:21267068
- Gria1: (TS22, RNA in situ) PMID:14681479
- Grin1: (TS22, RNA in situ) PMID:14681479
- Grm3: (TS22, RNA in situ) PMID:14681479
- Grp: (TS22, RNA in situ) PMID:14681479
- Gsc: (TS22, RNA in situ) PMID:14681479
- Gsn: (TS22, RNA in situ) PMID:14681479
- Gsta1: (TS22, RNA in situ) PMID:14681479
- Gsta13: (TS22, RNA in situ) PMID:14681479
- Gsta2: (TS22, RNA in situ) PMID:14681479
- Gsta4 (glutathione S-transferase, alpha 4): (TS22, RNA in situ) PMID:14681479
- Gstm2: (TS22, RNA in situ) PMID:14681479
- Gsto2: (TS22, RNA in situ) PMID:14681479
- Gstp2: (TS22, RNA in situ) PMID:14681479
- Gsx1: (TS22, RNA in situ) PMID:14681479
- Gtf2ird1: (TS15, immunohistochemistry) PMID:12971990
- Gucy1a1 (guanylate cyclase 1, soluble, alpha 1): (TS22, RNA in situ) PMID:14681479
- Gucy1b1: (TS22, RNA in situ) PMID:14681479
- Guk1: (TS22, RNA in situ) PMID:14681479
- Gusb: (TS22, RNA in situ) PMID:14681479
- Gyg1: (TS22, RNA in situ) PMID:14681479
- Gys1: (TS22, RNA in situ) PMID:14681479
- H2ac19: (TS23, RNA in situ) PMID:21267068
- H2bc4: (TS22, RNA in situ) PMID:14681479
- Hadha: (TS22, RNA in situ) PMID:14681479
- Hagh: (TS22, RNA in situ) PMID:14681479
- Hand1: (TS22, RNA in situ) PMID:14681479
- Hars1: (TS22, RNA in situ) PMID:14681479
- Has2: (TS22, RNA in situ) PMID:14681479; (TS15, RNA in situ) PMID:10930438
- Hdc: (TS22, RNA in situ) PMID:14681479
- Hepacam: (TS22, RNA in situ) PMID:14681479
- Hes3 (hes family bHLH transcription factor 3): (TS22, RNA in situ) PMID:14681479
- Hey2: (TS17, RNA in situ) PMID:10415358
- Hgd (homogentisate 1, 2-dioxygenase): (TS22, RNA in situ) PMID:14681479
- Hgf: (TS22, RNA in situ) PMID:14681479
- Hhex: (TS14, RNA in situ) PMID:9389666; (TS15, RNA in situ) PMID:20153842; 1 more
- Hira: (TS17, RT-PCR) PMID:14614146
- Hk1: (TS22, RNA in situ) PMID:14681479
- Hk2: (TS22, RNA in situ) PMID:14681479
- Hlf: (TS22, RNA in situ) PMID:14681479
- Hmgcs2 (3-hydroxy-3-methylglutaryl-Coenzyme A synthase 2): (TS22, RNA in situ) PMID:14681479
- Hmgn1: (TS22, RNA in situ) PMID:14681479
- Hmox2: (TS22, RNA in situ) PMID:14681479
- Hnrnpdl: (TS22, RNA in situ) PMID:14681479
- Homer1: (TS22, RNA in situ) PMID:14681479
- Hoxa13: (TS17, RT-PCR) PMID:14614146
- Hoxa2: (TS22, RNA in situ) PMID:14681479
- Hoxa9: (TS22, RNA in situ) PMID:14681479
- Hprt1: (TS22, RNA in situ) PMID:14681479
- Hs3st2: (TS22, RNA in situ) PMID:14681479
- Hs6st1: (TS22, RNA in situ) PMID:14681479
- Hsd11b1: (TS22, RNA in situ) PMID:14681479
- Hsd17b10: (TS22, RNA in situ) PMID:14681479
- Hsd3b4: (TS22, RNA in situ) PMID:14681479
- Hsd3b6: (TS22, RNA in situ) PMID:14681479
- Hsd3b7: (TS22, RNA in situ) PMID:14681479
- Hsd3b8: (TS22, RNA in situ) PMID:14681479
- Hsd3b9: (TS22, RNA in situ) PMID:14681479
- Hspb7: (TS22, RNA in situ) PMID:14681479
- Hspb8: (TS22, RNA in situ) PMID:14681479
- Hspg2: (TS19, immunohistochemistry) PMID:8951060; (TS16, immunohistochemistry) PMID:8951060; 1 more
- Hyal3: (TS22, RNA in situ) PMID:14681479
- Hyls1: (TS23, RNA in situ) PMID:15843405
- Ide: (TS22, RNA in situ) PMID:14681479
- Idh1: (TS22, RNA in situ) PMID:14681479
- Idh2: (TS22, RNA in situ) PMID:14681479
- Idh3a: (TS22, RNA in situ) PMID:14681479
- Idh3b: (TS22, RNA in situ) PMID:14681479
- Ifit1: (TS22, RNA in situ) PMID:14681479
- Ifnar1: (TS22, RNA in situ) PMID:14681479
- Ifngr2: (TS22, RNA in situ) PMID:14681479
- Ifrd2: (TS17, RNA in situ) PMID:9722946
- Igf1: (TS22, RNA in situ) PMID:14681479
- Igf2: (TS23, RNA in situ) PMID:21267068; (TS22, RNA in situ) PMID:14681479
- Igf2r: (TS23, RNA in situ) PMID:21267068
- Igfbp7 (insulin-like growth factor binding protein 7): (TS20, knock-in reporter) PMID:19542015; (TS22, knock-in reporter) PMID:19542015; 2 more
- Igfbpl1: (TS22, RNA in situ) PMID:14681479
- Iigp1: (TS22, RNA in situ) PMID:14681479
- Il10rb: (TS22, RNA in situ) PMID:14681479
- Il11ra1: (TS23, RNA in situ) PMID:21267068
- Il11ra2: (TS23, RNA in situ) PMID:21267068
- Impa1: (TS22, RNA in situ) PMID:14681479
- Impa2: (TS22, RNA in situ) PMID:14681479
- Impdh2: (TS22, RNA in situ) PMID:14681479
- Inhba: (TS20, RNA in situ) PMID:7821227
- Inmt: (TS22, RNA in situ) PMID:14681479
- Inpp4b: (TS22, RNA in situ) PMID:14681479
- Ip6k1: (TS22, RNA in situ) PMID:14681479
- Ip6k2: (TS22, RNA in situ) PMID:14681479
- Ippk: (TS22, RNA in situ) PMID:14681479
- Irx1: (TS22, RNA in situ) PMID:14681479
- Irx2: (TS22, RNA in situ) PMID:14681479
- Isl1: (TS22, RNA in situ) PMID:14681479
- Islr2: (TS22, RNA in situ) PMID:14681479
- Itga3: (TS22, RNA in situ) PMID:14681479
- Itga4: (TS22, RNA in situ) PMID:14681479
- Itga6: (TS21, immunohistochemistry) PMID:9019241
- Itpa: (TS22, RNA in situ) PMID:14681479
- Itsn1: (TS22, RNA in situ) PMID:14681479
- Ivd: (TS22, RNA in situ) PMID:14681479
- Jam2: (TS22, RNA in situ) PMID:14681479
- Jarid2: (TS22, RNA in situ) PMID:14681479
- Jun: (TS22, RNA in situ) PMID:14681479
- Kars1: (TS22, RNA in situ) PMID:14681479
- Kcne1: (TS22, RNA in situ) PMID:14681479
- Kcne2: (TS22, RNA in situ) PMID:14681479
- Kcnj15: (TS22, RNA in situ) PMID:14681479
- Kcnn4 (potassium intermediate/small conductance calcium-activated channel, subfamily N, member 4): (TS22, RNA in situ) PMID:14681479
- Kdr: (TS14, knock-in reporter) PMID:10964471; (TS20, knock-in reporter) PMID:12640619; 8 more
- Kif11 (kinesin family member 11): (TS22, RNA in situ) PMID:14681479
- Kif15: (TS22, RNA in situ) PMID:14681479
- Kif4: (TS22, RNA in situ) PMID:14681479
- Kif5b: (TS22, RNA in situ) PMID:14681479
- Kifc1: (TS22, RNA in situ) PMID:14681479
- Kifc5b: (TS22, RNA in situ) PMID:14681479
